Organism: Danio rerio
Source: FishEnrichr library GO Biological Process 2018
Set type: genes annotated to a Gene Ontology biological process

Genes (15):
tfr1b slc25a38a epob bdh2 tfa slc11a2 snx3 alas2 slc40a1 tfr1a epoa rpl11 cpox rps19 slc25a38b

Gene list: hemoglobin biosynthetic process (GO:0042541)
